positive regulation of protein localization to kinetochore
Mus musculus, Gene Ontology annotations

Any process that activates or increases the frequency, rate or extent of protein localization to kinetochore.

Identifier: GO:1905342
Synonyms: positive regulation of protein localisation to kinetochore; up regulation of protein localisation to kinetochore; up regulation of protein localization to kinetochore; up-regulation of protein localisation to kinetochore; up-regulation of protein localization to kinetochore; upregulation of protein localisation to kinetochore
Parent terms: is a positive regulation of protein localization; is a regulation of protein localization to kinetochore
Regulates: positively regulates protein localization to kinetochore
Aspect: biological process
Evidence codes: IEA electronic annotation; ISO sequence orthology; ISS sequence or structural similarity

Genes annotated directly (2):
- Cenpq (centromere protein Q): involved in, ISS; IEA; ISO
- Trappc12 (trafficking protein particle complex 12): involved in, ISS; IEA; ISO
